GO term: D-lactate dehydrogenase (cytochrome) activity
Species: Schizosaccharomyces pombe
Database: Gene Ontology annotations
Description: Catalysis of the reaction: (R)-lactate + 2 [Fe(III)cytochrome c] = 2 [Fe(II)cytochrome c] + 2 H+ + pyruvate.
Identifier: GO:0004458
Synonyms: (R)-lactate:ferricytochrome-c 2-oxidoreductase activity
Parent terms: is a oxidoreductase activity, acting on the CH-OH group of donors, cytochrome as acceptor; is a D-lactate dehydrogenase activity
Aspect: molecular function
Evidence codes: IEA electronic annotation; ISO sequence orthology

Genes annotated directly (1):
- dld2 (D-lactate dehydrogenase): enables, IEA; ISO
